Gene list: MP_ABNORMAL_ANGIOGENESIS
Species: Mus musculus
Database: MSigDB 2026.2.Mm, Mammalian Phenotype Ontology
Description: aberrant process of blood vessel formation and the subsequent remodeling process; does not refer to the initial establishment of the vascular network
Exact source: MP:0000260

Members (358):
1700067K01Rik, 4933434E20Rik, A4gnt, Abi1, Abra, Actn4, Acvrl1, Adam10, Adamts12, Adamts3, Adcy9, Adgra2, Adm, Ager, Agtr2, Ahr, Aip, Aldh1a2, Amot, Angpt1, Angpt2, Angptl4, Ano5, Anxa2, Apela,
Aph1a, Arap3, Arhgap18, Arhgap31, Arhgef15, Arhgef4, Arid2, Arid3b, Arnt, Ate1, Atf2, Atg16l1, Atp11a, Atp2a2, B4galt1, B9d2, Baiap2, Bcas3, Birc6, Bmp10, Bmp4, Bmp5, Braf, Brd2, C1galt1,
Cacna1c, Cbx6, Ccdc88a, Ccl2, Ccm2, Ccn1, Ccn2, Cd151, Cd2bp2, Cd44, Cd47, Cd82, Cdc42ep1, Cdh5, Celf4, Cemip, Cep20, Cert1, Chd7, Chm, Chrd, Chst11, Chtop, Cir1, Clic4,
Cmip, Cog6, Commd9, Coro1c, Crebbp, Creg1, Crhr2, Crim1, Ctss, Cxadr, Cxcl12, Cxcr3, Cxcr4, D930028M14Rik, Dcbld2, Dicer1, Dll4, Dstn, Dusp3, Edn1, Ednra, Efnb2, Egfl7, Elk3, Eln,
Elp1, Eng, Eogt, Epas1, Epha2, Ephb4, Ephx2, Epo, Epor, Erg, Esam, Esm1, Etv2, F11r, Fbln5, Fbxw7, Fgf8, Fkbpl, Flna, Flnb, Flt1, Flt4, Flvcr2, Fn1, Folh1,
Foxc1, Foxc2, Foxf1, Foxh1, Foxo1, Furin, Fzd4, G6pdx, Gata3, Gbx2, Gipc1, Gli3, Gm5544, Gna13, Gpc3, Gpr4, Gt(ROSA)26Sor, H13, H2-Ab1, H2ax, Hacd2, Hand2, Hdac7, Hif1a, Hoxa13,
Hpgd, Hpse, Hspb7, Hspg2, Icam1, Isl1, Itga5, Itgb3, Itgb4, Itgb8, Jcad, Kat6a, Kat7, Kctd10, Kdr, Klf15, Klf5, Krit1, Lef1, Lemd3, Lmo2, Lrp5, Ltbp1, Map2k1, Map3k3,
Map3k7, Mapk14, Mapk7, Matr3, Mb, Med1, Med24, Mef2c, Meis1, Memo1, Mfge8, Mib1, Mmp13, Mmp14, Mmp2, Mmp25, Mmp9, Morc2a, Mpi, Mrtfb, Myb, Myc, Mycn, Myct1, Myh11,
Myh9, Myo10, Myo18b, Myocd, Naxe, Ncf1, Ngfr, Nkx2-5, Nos2, Nos3, Nostrin, Notch1, Notch3, Npat, Nr2f2, Nrarp, Nrp1, Nsun2, Numb, Nxn, Ovol2, Pam, Parva, Pax3, Pax9,
Paxip1, Pcsk5, Pdgfrb, Pdzk1, Peak1, Pfkm, Pgf, Piezo1, Pik3ca, Pip5k1c, Pitx2, Pknox1, Plat, Plaur, Pld1, Plekhg5, Plg, Plxnd1, Pnpla6, Poglut1, Polb, Ppm1a, Ppp3r1, Prdm1, Prdm6,
Prmt7, Prrc2b, Psen1, Psph, Ptger4, Ptgs2, Pth, Ptk2, Ptk2b, Ptpn12, Ptprb, Ptprj, Pxn, Qki, Rac2, Rala, Ramp2, Rap1a, Rasa1, Rasip1, Rbpj, Rbpms, Rdh10, Reck, Ripply3,
Rnf213, Rnf7, Robo4, Rora, Rpgrip1l, Rras, Rspo3, Runx1, Runx2, Rxra, S1pr1, S1pr2, Scd1, Scd4, Scx, Sdc2, Sdc4, Sema5a, Serpine1, Serpinf1, Setd5, Sh3pxd2a, Sharpin, Shc1, Slc13a4,
Slc25a20, Slco2a1, Smad2, Smad5, Smad7, Smarca4, Smg9, Sox4, Spp1, Stard13, Stk11, Strap, T, Tal1, Tbx1, Tbx18, Tbx2, Tbx4, Tbx6, Tcf7l2, Tdg, Tek, Terc, Tfap2a, Tfap2b,
Tgfb2, Tgfbr1, Thbs1, Thbs2, Tie1, Timp3, Tjp1, Tll1, Tlr2, Tlr4, Tmem100, Tmem201, Tnni2, Traf6, Trim45, Trp53, Trp53bp2, Ttn, Ubp1, Ubr5, Vash1, Vash2, Vav3, Vegfa, Vezf1,
Vhl, Vim, Wasf2, Wnk1, Xpnpep1, Zfp36l1, Zmiz1, Zmynd11
